Organism: Homo sapiens
Source: Probes & Drugs

Targets (6):
- CYP1A2 (cytochrome P450 family 1 subfamily A member 2): biochemical pActivity 6.7
- CYP3A4 (cytochrome P450 family 3 subfamily A member 4): biochemical pActivity 4.5
- CYP2C19 (cytochrome P450 family 2 subfamily C member 19): biochemical pActivity 5.4
- CYP2D6 (cytochrome P450 family 2 subfamily D member 6 (gene/pseudogene)): biochemical pActivity 6.8
- TP53 (tumor protein p53): biochemical pActivity 5.4
- TSHR (thyroid stimulating hormone receptor): biochemical pActivity 4.4

Compound: PD070868
